CGP-57380
Homo sapiens, DSigDB

Evidence: kinase inhibitor profiling, MRC panel

Targets (8):
- YES1 (YES proto-oncogene 1, Src family tyrosine kinase): 15.0% of control activity at 10.00uM
- MAP2K1 (mitogen-activated protein kinase kinase 1): 12.0% of control activity at 10.00uM
- CSNK1D (casein kinase 1 delta): 4.0% of control activity at 10.00uM
- PIM3 (Pim-3 proto-oncogene, serine/threonine kinase): 14.0% of control activity at 10.00uM
- MKNK1 (MAPK interacting serine/threonine kinase 1): 6.0% of control activity at 10.00uM
- LCK (LCK proto-oncogene, Src family tyrosine kinase): 14.0% of control activity at 10.00uM
- BRSK2 (BR serine/threonine kinase 2): 10.0% of control activity at 10.00uM
- AURKB (aurora kinase B): 11.0% of control activity at 10.00uM
